# TG(15:0/20:1(11Z)/20:5(5Z,8Z,11Z,14Z,17Z))

Organism: Homo sapiens
Source: Harmonizome dataset HMDB Metabolites of Enzymes
Set type: metabolite
Association: protein-metabolite associations by manual literature curation
Measurement: association by literature curation

Genes (34):
- APOA1 (apolipoprotein A1)
- APOA4 (apolipoprotein A4)
- APOA5 (apolipoprotein A5)
- APOB (apolipoprotein B)
- APOC3 (apolipoprotein C3)
- APOE (apolipoprotein E)
- CD36 (CD36 molecule (CD36 blood group))
- CEL (carboxyl ester lipase)
- CES1 (carboxylesterase 1)
- CETP (cholesteryl ester transfer protein)
- CPT1A (carnitine palmitoyltransferase 1A)
- CPT1B (carnitine palmitoyltransferase 1B)
- CPT2 (carnitine palmitoyltransferase 2)
- DGAT1 (diacylglycerol O-acyltransferase 1)
- DGAT2 (diacylglycerol O-acyltransferase 2)
- LIPA (lipase A, lysosomal acid type)
- LIPC (lipase C, hepatic type)
- LIPE (lipase E, hormone sensitive type)
- LIPF (lipase F, gastric type)
- LIPG (lipase G, endothelial type)
- LPL (lipoprotein lipase)
- MGLL (monoglyceride lipase)
- MOGAT1 (monoacylglycerol O-acyltransferase 1)
- MOGAT2 (monoacylglycerol O-acyltransferase 2)
- MOGAT3 (monoacylglycerol O-acyltransferase 3)
- MTTP (microsomal triglyceride transfer protein)
- P4HB (prolyl 4-hydroxylase subunit beta)
- PLB1 (phospholipase B1)
- PNLIP (pancreatic lipase)
- PNLIPRP1 (pancreatic lipase related protein 1)
- PNLIPRP2 (pancreatic lipase related protein 2 (gene/pseudogene))
- PNPLA3 (patatin like domain 3, 1-acylglycerol-3-phosphate O-acyltransferase)
- PNPLA4 (patatin like domain 4, phospholipase and triacylglycerol lipase)
- SLC27A1 (solute carrier family 27 member 1)

Link: http://www.hmdb.ca/metabolites/HMDB43304
